Organism: Homo sapiens
Source: ChEA3 tissue library, adipose
Content: genes co-expressed with the factor in samples of this tissue

Co-expressed genes (300):
ESRP1, RAB25, MYLK2, ESRP2, FGFR3, CTNND2, CLDN3, NKX6-1, HKDC1, TACSTD2, RAP1GAP, MAT1A, CAMK2N2, SLC8A2, FOXA2, SPTBN2, CRYBA2, EPCAM, SUSD4, CD24, KDF1, SLC35F3, LLGL2, SFRP5, TMPRSS2,
LARGE2, SERPINA6, GJB1, FOXA3, RHOV, RBPJL, PROM1, BICDL2, GRB7, VTCN1, CAMSAP3, BSPRY, ZNF98, VGF, OVOL2, HEPACAM2, PTF1A, HGD, KIF12, BHLHA15, AQP8, PNLIPRP1, GNMT, C1orf116, IL22RA1,
CLDN10, CFTR, KIRREL2, LEFTY1, TMEM125, FGL1, GCG, OLFM4, SPINK1, SYCN, PRSS2, PNLIP, REG1A, CEL, PLA2G1B, INS, REG1B, SST, PRSS1, PNLIPRP2, CTRB1, CTRB2, CELA3A, AQP12B, REG3G,
GP2, CLPS, SERPINA4, AQP12A, REG1CP, PRSS3P2, RP11-331F4.4, CELA3B, CELA2A, CUZD1, CPA2, CPA1, CTRC, SERPINI2, SLC39A5, GSTA2, AMY2A, PDIA2, CELP, HPN, KLK1, CELA2B, GUCA1C, ALDOB, AKR7A3,
CASR, NR0B2, CPB1, PRSS3P5, SERPINA3, IAPP, PPY, WNK2, ILDR1, GLS2, GOLT1A, SLC30A2, PRR15L, CHGA, RP11-569D9.5, TRPV6, MNX1, KCNK16, ELMO3, RP11-709P2.1, AMBP, G6PC2, PRSS8, DPEP1, FAAH2,
FHIP1A, CHRM3, BRSK2, SYT6, GRHL2, CTRL, GATM, ERICH5, RORC, RIPK4, PRSS3P1, TMEM52, NEURL3, SCGB2A1, AP1M2, DLG3, CRB3, CLDN4, RAB17, CFC1, RP11-407N17.3, NRTN, LAD1, PKP3, MFSD6L,
KCNJ16, TPRN, HNF4G, CDC42BPG, ALB, MATN4, AC068831.17, POF1B, ELF3, HTR3A, RP11-468N14.5, SPINT1, REG4, KRTCAP3, ARHGDIG, RBP1, FAM3B, EGF, OTOP3, TM4SF4, ELAPOR1, ITIH4, PRSS16, TMED11P, FXYD2,
SLC43A1, GC, SLC30A8, CBLC, SMIM22, CDX2, NPHS1, RP11-680E19.2, ANKRD22, PRODH2, HABP2, TMED6, KIF1A, XBP1, ENTREP2, CDH1, EPO, TECPR1, REG3A, NPM2, AC243734.1, ABCC8, PCSK1N, KRT8, F11,
SPSB4, SHISAL2B, FA2H, ZNF710, CLDN7, APOBEC2, MYH7, ERO1B, HMGB3P27, SCML2P1, PKHD1, KCNJ11, SLC44A3, COMTD1, NECTIN4, HNF1A, PAIP2B, RP5-1187M17.10, TRIM50, UNC5CL, ARSL, SOX1, GPRIN2, ERP27, EPN3,
SCG5, KCNMB2, SOWAHB, STARD10, BNIP5, EDN3, KLK13, ALOXE3, SYT8, C1orf210, HEYL, BEGAIN, EMID1, GGT6, DERL3, EFL1P1, RBBP8NL, TTR, CDS1, MYH6, PGGHG, GALNT3, SLC16A11, SPAG6, RP11-12M9.3,
DNAH5, MYL7, PDX1, KCNH2, WIF1, RP11-220H4.6, RP11-142L4.2, RP11-206P5.2, LSR, BARX2, FBXO2, GJA6P, SLC35D3, KRT75, RP11-37J13.1, FDPSP1, AC010894.4, TNNI3, SFN, IMPA2, ATP2A1, SLC44A4, UGT2B15, VDAC1P3, KRT73,
KRT6B, AC087499.5, RNF186, MYH13, AC006026.9, RP11-561N12.1, SEC11C, ACOD1, RP11-352B15.5, CHCHD3P1, RP11-467N20.7, CCNO, RP11-555H23.1, CHMP4C, MYH4, KRT15, PPP1R3A, MT1H, SLC38A5, CTD-2643K12.1, FARSBP1, KRT8P40, INSM1, HOOK1, ACTG1P12

Transcription factor: EHF (ETS homologous factor)
